CBLL1 (Homo sapiens): relations recorded in curated interaction databases

CBLL1 interacts with ACLY (IntAct/BioGRID) [PMID 36266428]; ALDH18A1 (IntAct/BioGRID) [PMID 36266428]; ANXA2 (BioGRID) [PMID 31952268]; CCT5 (IntAct/BioGRID) [PMID 36266428]; CDC37 (IntAct/BioGRID) [PMID 36266428]; CDC42 (BioGRID) [PMID 18057010]; CDH1 (IntAct/BioGRID/HPRD) [PMID 11836526, 16336960, 18057010, 19711372, 21685945, 22252131 and 4 more]; CPSF1 (BioGRID) [PMID 29395067]; CPSF6 (IntAct/BioGRID) [PMID 36266428]; CTTN (BioGRID) [PMID 22252131]; CUL3 (BioGRID) [PMID 35563538]; DDX17 (IntAct/BioGRID) [PMID 36266428]; DDX3X (IntAct/BioGRID) [PMID 36266428]; DDX5 (IntAct/BioGRID) [PMID 36266428]; DGCR6 (BioGRID) [PMID 24722188]; DOK1 (BioGRID) [PMID 22252131]; EIF3D (IntAct/BioGRID) [PMID 36266428]; EIF4A1 (IntAct/BioGRID) [PMID 36266428]; ESR1 (IntAct/BioGRID) [PMID 20608937, 31527615]; ESR2 (BioGRID) [PMID 29509190]; EZH2 (BioGRID) [PMID 27634302]; FASN (IntAct/BioGRID) [PMID 36266428]; FSCN1 (IntAct/BioGRID) [PMID 36266428]; H4C1 (BioGRID) [PMID 30804502]; H4C11 (BioGRID) [PMID 30804502].
CBLL1 interacts with H4C12 (BioGRID) [PMID 30804502]; H4C13 (BioGRID) [PMID 30804502]; H4C14 (BioGRID) [PMID 30804502]; H4C15 (BioGRID) [PMID 30804502]; H4C16 (BioGRID) [PMID 30804502]; H4C2 (BioGRID) [PMID 30804502]; H4C3 (BioGRID) [PMID 30804502]; H4C4 (BioGRID) [PMID 30804502]; H4C5 (BioGRID) [PMID 30804502]; H4C6 (BioGRID) [PMID 30804502]; H4C8 (BioGRID) [PMID 30804502]; H4C9 (BioGRID) [PMID 30804502]; HADHA (IntAct/BioGRID) [PMID 36266428]; HNF4A (BIND) [PMID 14988562]; HTRA4 (IntAct/BioGRID) [PMID 31470122]; ILF2 (BioGRID) [PMID 36266428]; KHDRBS1 (IntAct/BioGRID) [PMID 36266428]; KIF26B (IntAct/BioGRID) [PMID 26496610]; METTL14 (IntAct/BioGRID) [PMID 29507755]; METTL3 (IntAct/BioGRID) [PMID 29507755]; MYCN (BioGRID) [PMID 35013218]; NARS1 (IntAct/BioGRID) [PMID 36266428]; NUDT21 (IntAct/BioGRID) [PMID 36266428]; OGT (BioGRID) [PMID 32994395]; PCK2 (IntAct/BioGRID) [PMID 36266428].
CBLL1 interacts with PDLIM5 (BioGRID) [PMID 32737199]; PLEKHA4 (BioGRID) [PMID 31091453]; PPP1CC (BioGRID) [PMID 30344098]; PRKDC (IntAct/BioGRID) [PMID 36266428]; RBM10 (IntAct/BioGRID) [PMID 26871637]; RIGI (BioGRID) [PMID 32513696]; RNF2 (BioGRID) [PMID 24457600]; RNF4 (BioGRID) [PMID 29180619]; RPL13 (IntAct/BioGRID) [PMID 36266428]; RPL18 (IntAct/BioGRID) [PMID 36266428]; RPL6 (IntAct/BioGRID) [PMID 36266428]; SFPQ (BioGRID) [PMID 19535458]; SNRNP40 (BioGRID) [PMID 37689310]; SRC (IntAct/BioGRID) [PMID 18057010, 21685945, 28069439]; SRSF1 (IntAct/BioGRID) [PMID 36266428]; SUZ12 (BioGRID) [PMID 27634302]; TLE3 (BioGRID) [PMID 37689310]; TNIP2 (BioGRID) [PMID 27609421]; TRIM28 (IntAct/BioGRID) [PMID 36266428]; VARS1 (IntAct/BioGRID) [PMID 36266428]; VCL (IntAct/BioGRID) [PMID 36266428]; VIRMA (IntAct/BioGRID) [PMID 26344197, 29395067, 29507755]; WTAP (IntAct/BioGRID) [PMID 26344197, 29507755]; YWHAQ (BioGRID) [PMID 15161933]; YWHAZ (IntAct) [PMID 15161933].
CBLL1 interacts with ZC3H18 (BioGRID) [PMID 29298432]; ZRANB1 (BioGRID) [PMID 35944360].
CBLL1 is in a complex with METTL14 (IntAct) [PMID 14681455, 24316715, 29507755]; METTL3 (IntAct) [PMID 14681455, 24316715, 29507755]; VIRMA (IntAct) [PMID 14681455, 24316715, 29507755]; WTAP (IntAct) [PMID 14681455, 24316715, 29507755]; ZC3H13 (IntAct) [PMID 14681455, 24316715, 29507755].